microRNA set: ST3GAL3
Species: Homo sapiens
Database: miEAA, NPInter precursor

microRNAs (2):
- hsa-mir-107
- hsa-mir-6838
